# fetal process involved in parturition

Organism: Bos taurus
Source: Gene Ontology annotations
Aspect: biological process
Evidence codes: IEA electronic annotation; ISS sequence or structural similarity

A reproductive process occurring in the fetus that results in birth.

Genes annotated directly (1):
- OXTR (oxytocin receptor): involved in, ISS; IEA

Identifier: GO:0060138
Parent terms: is a multicellular organismal reproductive process; part of parturition; part of embryo development ending in birth or egg hatching
